Organism: Homo sapiens
Source: ChEA3 tissue library, urinary
Content: genes co-expressed with the factor in samples of this tissue

Co-expressed genes (300):
BAHCC1, ROR2, TTC28, ZNF423, SLIT1, HOXD11, ITGA8, UNC5C, PKD1, UNC5B, BMPER, EYA1, CIC, NR2F1, CNTFR, GIGYF1, SPTB, ANO8, CCDC88C, NFATC4, TSPOAP1, EFS, WASF3, AUTS2, COL2A1,
SOBP, B4GALNT4, PLEKHG2, KCNH2, GPR173, ECEL1, NNAT, SIX2, BOC, ST8SIA2, ARHGAP33, SIX5, FBN3, ADGRL1, TMEM100, EBF4, MMP23B, VSTM2B, UNCX, COL9A2, KDM2B, PLPPR3, KCTD15, PACS2, TSC2,
MEOX1, CROCC, BRSK1, CDH24, KIF26B, SHC2, TMEM240, BRD1, DYRK1B, HOXC5, SYNGAP1, PCDH15, MEIS1, GABBR1, FAM171A2, FAM53B, HOXD10, CDH20, GTF2IRD1, C2CD4C, REC8, STOX2, DCHS2, C1QTNF4, TNRC18,
COL9A1, CACHD1, SRF, CRACD, PLCG1, SHISA8, ANKRD11, GAS1, LYPD1, RTL5, NCAM1, DCHS1, EVL, SAMD11, DCC, SKI, MATCAP1, SPSB4, CHRNA7, SDK2, COL13A1, PTK7, TENM4, PCBP4, NEO1,
DISP3, BRD3, MIB2, MEX3B, FGD1, NISCH, HOXC6, MSI1, COL11A2, OBP2A, ZMYM3, CASKIN1, PAX2, HOXC4, LMX1B, PIANP, AFF3, PCDHGC3, NPIPA1, SHD, CACNA1H, MN1, ELAVL4, HOXA5, MEX3A,
KCNN1, BCL7A, AHDC1, DENND5B, CHRNA1, KMT2B, RP13-395E19.2, DMRT3, NCKAP5L, ZBTB46, DLG4, AKAP8L, FBRSL1, KLHL14, CRTC1, GLI2, CDAN1, TEAD2, WT1, SMO, PDCD7, COL26A1, CCDC154, MDK, FAM193B,
MAGED4B, GPSM1, DOT1L, SEMA4C, PRRC2B, ZNF316, PRDX3P3, KNDC1, ZBTB5, PLEKHG4B, RSPO1, RP11-57G22.1, TTC24, LRRC4B, LRP4, IFT140, DPP10, UNK, MVB12B, SAMD1, ZCCHC14, ROBO2, ADAMTS13, CACNB3, NBPF25P,
AC009336.19, PTOV1, CRAMP1, ZNF219, LTBP4, CITED1, PLEKHG1, CEP164, RFX1, C20orf96, TRPM5, NAB2, OR51A9P, TNFRSF25, TCF3, SHROOM3, SMARCD3, PCED1A, LMTK1, PHF2, CUX2, MEIS2, NBAS, EFNB3, CCDC136,
HEXD, GOLGA2P7, SSBP4, PLEKHG5, RP11-440D17.2, SIN3B, ACAP3, MIDEAS, HOXB5, ZFTA, CCDC74B, ADAMTS10, MTCL2, CACNB1, MEX3D, RP11-325P15.1, RCOR2, HOXD9, NR2F2, DNMT3A, LRFN5, MAML1, TRABD2B, RRP7BP, FGF17,
JUND, RP11-524C21.1, MSL1, IP6K2, ADGRG2, ANKRD13B, ZSCAN18, TGIF2, PKD1P1, EMILIN3, SOCS7, ADGRA2, ZSCAN1, HOXC10, SMAD9, RHPN1, HMCN1, LZTS1, HOXA3, ABL1, CHRND, DMPK, ULK1, PRR12, WDR6,
ARHGEF40, DTX3, CCAR2, ADGRB1, NYNRIN, GDNF, CBX8, LPAR2, B4GALNT3, NLGN2, OR52R1, CUL7, HOXD4, HOXA11, PPP2R3B, PHF21A, GARIN5B, TRIL, ABCA2, TMEM132A, ASXL1, ZNF362, ATAT1, LRRC30, PKDCC,
LUC7L, FAT3, SSPOP, MPPED1, PRRT2, ZNF385C, FAIM2, PRR36, ZNF496, TRIM45, AC012354.8, GRAMD1A, EHMT2, MYO15B, QRICH2, PIP4K2B, MEX3C, RNF44, EMID1, WDR86, IL11RA, USP42, ATXN7L2, OBSCN, DNM1

Transcription factor: ZNF516 (zinc finger protein 516)
